GO term: cellular response to peptide
Species: Mus musculus
Database: Gene Ontology annotations
Description: Any process that results in a change in state or activity of a cell (in terms of movement, secretion, enzyme production, gene expression, etc.) as a result of a peptide stimulus.
Identifier: GO:1901653
Parent terms: is a cellular response to chemical stimulus; is a response to peptide
Aspect: biological process
Evidence codes: IDA direct assay; IEA electronic annotation; IMP mutant phenotype; ISO sequence orthology

Genes annotated directly (9):
- Akt1 (Akt serine/threonine kinase 1): acts upstream of or within, IDA PMID:23793062
- Ano1 (anoctamin 1, calcium activated chloride channel): involved in, ISO; IEA
- Casr (calcium-sensing receptor): involved in, IEA
- Fis1 (fission, mitochondrial 1): involved in, ISO
- Nfkb1 (nuclear factor of kappa light polypeptide gene enhancer in B cells 1, p105): involved in, ISO
- Npr2 (natriuretic peptide receptor 2): involved in, IMP PMID:28054671
- Ppp1r9b (protein phosphatase 1, regulatory subunit 9B): involved in, IEA
- Smpd3 (sphingomyelin phosphodiesterase 3, neutral): acts upstream of or within, IMP PMID:27325675
- Timp1 (tissue inhibitor of metalloproteinase 1): involved in, IEA
